Organism: Homo sapiens
Source: miEAA, miRTarBase mature

microRNAs (54):
hsa-miR-504-3p hsa-miR-607 hsa-miR-6516-5p hsa-miR-24-3p hsa-miR-1273h-5p hsa-miR-6849-3p hsa-miR-3188 hsa-miR-3117-5p hsa-miR-3652 hsa-miR-205-3p hsa-miR-140-3p hsa-miR-7853-5p hsa-miR-1307-3p hsa-miR-4443 hsa-miR-6883-5p hsa-miR-6779-5p hsa-miR-490-3p hsa-miR-650 hsa-miR-455-3p hsa-miR-4638-5p hsa-miR-6785-5p hsa-miR-4728-5p hsa-miR-1208 hsa-miR-6515-5p hsa-miR-3612
hsa-miR-143-5p hsa-miR-4284 hsa-miR-3135b hsa-miR-5698 hsa-miR-7158-5p hsa-miR-769-3p hsa-miR-4423-5p hsa-miR-3671 hsa-miR-744-3p hsa-miR-6799-5p hsa-miR-3192-5p hsa-miR-7106-5p hsa-miR-4537 hsa-miR-30b-3p hsa-miR-5693 hsa-miR-500b-3p hsa-miR-3689c hsa-miR-149-3p hsa-miR-3689a-3p hsa-miR-6501-5p hsa-miR-7851-3p hsa-miR-3689b-3p hsa-miR-105-5p hsa-miR-6499-3p hsa-miR-6780a-5p
hsa-miR-122-5p hsa-miR-495-5p hsa-miR-4430 hsa-miR-367-5p

microRNA set: ESF1
